# Gastric Reperfusion Injury

Organism: Rattus norvegicus
Source: Rat Genome Database disease ontology annotations
Evidence codes: IEP expression pattern

Adverse functional, metabolic, or structural changes in ischemic tissues resulting from the restoration of blood flow to the stomach, including swelling; hemorrhage; necrosis; and damage from free radicals.

Genes annotated directly (2):
- Kit (KIT proto-oncogene receptor tyrosine kinase): IEP PMID:20040059
- Kitlg (KIT ligand): IEP PMID:20040059

Identifier: DOID:9002566
Synonyms: gastric ischemia/reperfusion injury; stomach ischemia/reperfusion injury
Parent terms: is a Reperfusion Injury; is a Gastric Ischemia
